# 9630014M24Rik

Organism: Mus musculus
Source: miEAA, miRTarBase mature

microRNAs (1):
- mmu-miR-541-5p
